JUND (Homo sapiens): relations recorded in curated interaction databases

JUND interacts with ABHD2 (BIND) [PMID 15688015]; ACTR3 (IntAct/BioGRID) [PMID 20195357]; AEN (BIND) [PMID 15688015]; APP (IntAct) [PMID 32814053]; AR (BIND/IntAct) [PMID 16137620, 24647988]; ARHGAP11A (BIND) [PMID 15688015]; ARHGAP22 (IntAct/BioGRID) [PMID 28514442]; ARIH1 (IntAct/BioGRID) [PMID 28514442, 33961781]; ARNT2 (BIND) [PMID 15688015]; ASF1A (BioGRID) [PMID 23602572]; ATF2 (BIND/IntAct/BioGRID) [PMID 12805554, 15546613, 20102225, 28514442, 33961781]; ATF3 (BIND/IntAct/BioGRID/HPRD) [PMID 8152431, 12805554, 20102225, 30833792]; ATF7 (BIND/IntAct) [PMID 12805554, 20102225]; BATF (BIND/IntAct/HPRD) [PMID 8570175, 12805554, 20102225]; BATF3 (BIND/IntAct/BioGRID) [PMID 12805554, 20102225, 28514442, 33961781]; BCAR1 (BioGRID) [PMID 33001583]; BCL6 (BioGRID/HPRD) [PMID 12165517]; BLVRA (BIND) [PMID 16137620]; BRCA1 (BIND/DIP/BioGRID/HPRD) [PMID 12080089]; C15orf40 (BIND) [PMID 15688015]; CAPZB (BioGRID) [PMID 35271311]; CARM1 (BIND) [PMID 16137620]; CCND1 (BioGRID) [PMID 10567390]; CDC6 (BIND) [PMID 16109380]; CEBPG (BioGRID) [PMID 33961781].
JUND interacts with CENPQ (BioGRID) [PMID 33961781]; CLDN11 (BIND) [PMID 15924147]; COP1 (IntAct/BioGRID/HPRD) [PMID 12615916, 23289756, 37689310]; COPS5 (IntAct/BioGRID/HPRD) [PMID 8837781, 21145461]; CREB1 (IntAct/BioGRID) [PMID 25609649]; CREB5 (BIND/IntAct/BioGRID) [PMID 12805554, 26186194, 28514442, 33961781]; CREBBP (BIND) [PMID 15829968]; CTNNB1 (BIND) [PMID 15829968]; CYP19A1 (BIND) [PMID 15688015]; CYP1A1 (BIND) [PMID 15688015]; CYTH1 (BioGRID) [PMID 33961781]; DDIT3 (BioGRID/HPRD) [PMID 10523647]; DOT1L (BioGRID) [PMID 35850772]; E2F4 (BIND) [PMID 11799067, 15525513, 15782160]; EGR1 (IntAct/BioGRID) [PMID 26496610]; ELAVL1 (BioGRID) [PMID 19322201]; EMC4 (BIND) [PMID 15688015]; EP300 (BIND/BioGRID) [PMID 16137620, 16264271, 17510411, 21937452]; ESR1 (HPRD) [PMID 11477071]; ETS1 (IntAct) [PMID 20195357]; FOS (BIND/IntAct/BioGRID/HPRD) [PMID 11431474, 12193410, 12805554, 19015316, 20102225, 20195357 and 7 more]; FOSB (BIND/BioGRID/HPRD) [PMID 10220381, 10942775, 12805554, 33961781]; FOSL1 (BIND/IntAct/DIP/BioGRID) [PMID 12805554, 24029232, 26258633, 33961781]; FOSL2 (BIND/IntAct/BioGRID/HPRD) [PMID 10713367, 12805554, 20102225, 26186194, 26496610, 28514442 and 1 more]; H4C1 (BioGRID) [PMID 30804502].
JUND interacts with H4C11 (BioGRID) [PMID 30804502]; H4C12 (BioGRID) [PMID 30804502]; H4C13 (BioGRID) [PMID 30804502]; H4C14 (BioGRID) [PMID 30804502]; H4C15 (BioGRID) [PMID 30804502]; H4C16 (BioGRID) [PMID 30804502]; H4C2 (BioGRID) [PMID 30804502]; H4C3 (BioGRID) [PMID 30804502]; H4C4 (BioGRID) [PMID 30804502]; H4C5 (BioGRID) [PMID 30804502]; H4C6 (BioGRID) [PMID 30804502]; H4C8 (BioGRID) [PMID 30804502]; H4C9 (BioGRID) [PMID 30804502]; HBZ (BioGRID) [PMID 18078517]; HINFP (BioGRID) [PMID 17577209]; HIRA (BioGRID) [PMID 23602572]; HLF (BIND) [PMID 12805554]; HMGA1 (BIND) [PMID 15924147]; JDP2 (IntAct/BioGRID/HPRD) [PMID 9154808, 18671972]; JUN (BIND/IntAct/DIP/BioGRID) [PMID 12805554, 15546613, 25609649, 26258633, 35831314]; JUNB (IntAct/BioGRID) [PMID 28514442, 33961781, 35831314]; KAT5 (BIND) [PMID 15829968]; LMNA (BioGRID) [PMID 30419336]; MAFK (BIND) [PMID 12805554]; MAP1A (BIND) [PMID 15688015].
JUND interacts with MAPK1 (BioGRID/HPRD) [PMID 14676207, 16264271]; MAPK10 (IntAct/DIP) [PMID 22327296]; MAPK3 (HPRD) [PMID 14676207]; MAPK8 (BioGRID/HPRD) [PMID 12052834, 16264271]; MAPK9 (BioGRID/HPRD) [PMID 8654373, 8945519]; MAU2 (BioGRID) [PMID 31010829]; MBD3 (BIND) [PMID 14633992]; MCM5 (BIND) [PMID 16109380]; MDM2 (IntAct/BioGRID) [PMID 20195357]; MECP2 (BIND) [PMID 14633992]; MED1 (BIND) [PMID 16137620]; MEF2A (IntAct/BioGRID) [PMID 25609649]; MEN1 (BIND/IntAct/DIP/BioGRID/HPRD) [PMID 9989505, 10500243, 12509449, 16651450, 22327296, 23508102 and 1 more]; MFAP1 (BIND) [PMID 15688015]; MFGE8 (BIND) [PMID 15688015]; MIF (HPRD) [PMID 12032852]; MIR9-2HG (BioGRID) [PMID 20195357]; MLLT6 (IntAct/BioGRID) [PMID 28514442, 33961781]; NCOA1 (BIND) [PMID 16137620]; NCOA2 (BIND) [PMID 16137620]; NCOA3 (BIND) [PMID 16137620]; NEO1 (BIND) [PMID 15688015]; NFATC1 (IntAct/BioGRID) [PMID 25609649]; NFATC2 (BioGRID) [PMID 27637333]; NFE2L1 (HPRD) [PMID 9872330].
JUND interacts with NFE2L2 (HPRD) [PMID 9872330]; NUP35 (BioGRID) [PMID 32344865]; OCA2 (BIND) [PMID 15688015]; ORC1 (BIND) [PMID 16109380]; ORC2 (BIND) [PMID 15910003, 16109380]; ORC4 (BIND) [PMID 16109380]; PARK7 (BioGRID) [PMID 18626009]; PLCH1 (BioGRID) [PMID 35831314]; PLEKHO1 (BIND) [PMID 15706351]; POLR2A (BIND) [PMID 15899964]; POT1 (BioGRID) [PMID 35831314]; PPARG (BioGRID) [PMID 14702344]; PRKCQ (BioGRID) [PMID 16264271]; PSMA4 (BIND) [PMID 15688015]; RALBP1 (IntAct/BioGRID) [PMID 28514442, 33961781]; RBL2 (BIND) [PMID 15525513]; RUVBL1 (BIND) [PMID 15829968]; S100A7 (HPRD) [PMID 12032852]; SCGN (BioGRID) [PMID 33961781]; SEPTIN2 (IntAct) [PMID 20195357]; SERF2 (BIND) [PMID 15688015]; SERPINB13 (BIND) [PMID 15829968]; SIRT1 (BioGRID) [PMID 23382074]; SLC25A12 (IntAct/BioGRID) [PMID 20195357]; SMAD3 (BioGRID/HPRD) [PMID 10220381, 10942775, 35831314].
JUND interacts with SMAD4 (HPRD) [PMID 10220381, 10942775]; SNX1 (BIND) [PMID 15688015]; SOX2 (IntAct/BioGRID) [PMID 23667531]; SP1 (BIND) [PMID 15838506]; SRSF1 (IntAct) [PMID 19116412]; TAF1 (BIND) [PMID 15899964, 15988478]; TBP (BIND/HPRD) [PMID 7848298, 16137620]; TCF12 (BIND) [PMID 15688015]; TEAD1 (IntAct/DIP) [PMID 26258633]; TLE3 (BioGRID) [PMID 37689310]; TLK2 (IntAct) [PMID 33323470]; TM2D3 (BIND) [PMID 15688015]; TOP3B (BioGRID) [PMID 35748872]; TP53 (BIND) [PMID 16009130]; TP53BP1 (BIND) [PMID 15688015]; TP73 (BIND) [PMID 15893728]; TPM1 (IntAct/BioGRID) [PMID 26186194, 28514442]; TPM3 (BioGRID) [PMID 33961781]; UBE2O (BioGRID) [PMID 34921745]; UBN1 (BioGRID) [PMID 23602572]; UCHL1 (HPRD) [PMID 12032852]; XRCC5 (BIND) [PMID 15910003]; YY1 (BioGRID) [PMID 17510411].
JUND is in a complex with ATF2 (IntAct) [PMID 14681455, 20102225, 23661758, 28186491, 31799611]; ATF7 (IntAct) [PMID 14681455, 20102225, 23661758, 28186491]; BATF (IntAct) [PMID 14681455, 20102225, 23661758, 28186491]; BATF3 (IntAct) [PMID 14681455, 20102225, 23661758, 28186491]; FOSB (CORUM) [PMID 10942775]; MEN1 (IntAct) [PMID 14681455, 22327296]; SMAD3 (CORUM) [PMID 10942775]; SMAD4 (CORUM) [PMID 10942775]; TAP1 (CORUM) [PMID 8939957].